# regulation of long-chain fatty acid import into cell

Organism: Homo sapiens
Source: Gene Ontology annotations
Aspect: biological process
Evidence codes: IEA electronic annotation; IMP mutant phenotype

Any process that modulates the frequency, rate or extent of long-chain fatty acid import into a cell.

Genes annotated directly (1):
- EPRS1 (glutamyl-prolyl-tRNA synthetase 1): involved in, IMP PMID:28178239; IEA

Further genes annotated to more specific terms (7):
FABP3 THBS1 ACSL1 AKT1 AKT2 IRS2 ACSL5

Identifier: GO:0140212
Parent terms: is a regulation of fatty acid transport
Regulates: regulates long-chain fatty acid import into cell
Child terms with annotated genes: regulation of long-chain fatty acid import across plasma membrane (6); negative regulation of long-chain fatty acid import into cell (4); positive regulation of long-chain fatty acid import into cell (3)
